Organism: Homo sapiens
Source: Probes & Drugs

Targets (4):
- TSHR (thyroid stimulating hormone receptor): biochemical pActivity 4.7
- CYP3A4 (cytochrome P450 family 3 subfamily A member 4): biochemical pActivity 4.9
- ALDH1A1 (aldehyde dehydrogenase 1 family member A1): biochemical pActivity 4.4
- HSD17B10 (hydroxysteroid 17-beta dehydrogenase 10): biochemical pActivity 4.4

Compound: FENTHION
